# purine nucleoside triphosphate catabolic process

Organism: Candida albicans SC5314
Source: Gene Ontology annotations
Aspect: biological process
Evidence codes: IBA biological aspect of ancestor

The chemical reactions and pathways resulting in the breakdown of purine nucleoside triphosphate, a compound consisting of a purine base linked to a ribose or deoxyribose sugar esterified with triphosphate on the sugar.

Genes annotated directly (1):
- HAM1 (nucleoside triphosphate pyrophosphohydrolase): involved in, IBA

Identifier: GO:0009146
Synonyms: purine nucleoside triphosphate breakdown; purine nucleoside triphosphate catabolism; purine nucleoside triphosphate degradation
Parent terms: is a purine nucleoside triphosphate metabolic process; is a nucleoside phosphate catabolic process
